Organism: Drosophila melanogaster
Source: Gene Ontology annotations
Aspect: biological process
Evidence codes: IBA biological aspect of ancestor; IDA direct assay

Genes annotated directly (1):
- scu (scully): involved in, IDA PMID:12917011; IBA

GO term: estrogen metabolic process
The chemical reactions and pathways involving estrogens, C18 steroid hormones that can stimulate the development of female sexual characteristics. Also found in plants.
Identifier: GO:0008210
Synonyms: estrogen metabolism; oestrogen metabolic process; oestrogen metabolism
Parent terms: is a steroid metabolic process; is a hormone metabolic process
